TNP
Homo sapiens, Probes & Drugs

Targets (4):
- ITPKA (inositol-trisphosphate 3-kinase A): biochemical pActivity 5.18
- IP6K3 (inositol hexakisphosphate kinase 3): biochemical pActivity 4.84
- IP6K2 (inositol hexakisphosphate kinase 2): biochemical pActivity 5.7
- IP6K1 (inositol hexakisphosphate kinase 1): biochemical pActivity 6.0
